Disease: hereditary sensory and autonomic neuropathy type 1A
Species: Saccharomyces cerevisiae S288C
Database: Alliance of Genome Resources disease annotations
Description: A hereditary sensory and autonomic neuropathy type 1 characterized by onset of sensorimotor axonal neuropathy in the first or second decades of life that has material basis in heterozygous mutation in the SPTLC1 gene on chromosome 9q22.
Identifier: DOID:0070152
Synonyms: hereditary sensory and autonomic neuropathy, type IA; hereditary sensory and autonomic neuropathy type IA, severe; hereditary sensory and autonomic neuropathy type I, severe; hereditary sensory neuropathy type 1A; hereditary sensory neuropathy type IA; hereditary sensory radicular neuropathy, autosomal dominant, type 1A
Parent terms: is a hereditary sensory and autonomic neuropathy type 1
Evidence codes: IEA electronic annotation; ISS sequence or structural similarity

Associated genes (1):
- LCB1 (serine C-palmitoyltransferase LCB1): implicated via orthology, IEA based on SPTLC1 (Hsa), Spt-I (Dme) | implicated, ISS based on SPTLC1 (Hsa) PMID:37509182
